Organism: Mus musculus
Source: Enrichr library MGI Mammalian Phenotype Level 4 2024
Set type: genes associated with a phenotype
Resource: http://www.informatics.jax.org/

Genes (41):
- Plcg2 (phospholipase C, gamma 2)
- Mir338 (microRNA 338)
- Xylt1 (xylosyltransferase 1)
- Tnfrsf11a (tumor necrosis factor receptor superfamily, member 11a, NFKB activator)
- Htra1 (HtrA serine peptidase 1)
- Thra (thyroid hormone receptor alpha)
- Il20ra (interleukin 20 receptor, alpha)
- Sost (sclerostin)
- Chad (chondroadherin)
- Lrp4 (low density lipoprotein receptor-related protein 4)
- Zfp467 (zinc finger protein 467)
- Lgals3 (lectin, galactose binding, soluble 3)
- Pcdh7 (protocadherin 7)
- Selenow (selenoprotein W)
- Npffr2 (neuropeptide FF receptor 2)
- Abhd5 (abhydrolase domain containing 5)
- Agtr2 (angiotensin II receptor, type 2)
- Cebpb (CCAAT/enhancer binding protein beta)
- Tmem64 (transmembrane protein 64)
- Ager (advanced glycosylation end product-specific receptor)
- Npy2r (neuropeptide Y receptor Y2)
- Socs2 (suppressor of cytokine signaling 2)
- Il6st (interleukin 6 signal transducer)
- Inpp4b (inositol polyphosphate-4-phosphatase, type II)
- Ebf1 (early B cell factor 1)
- Sh3bp2 (SH3-domain binding protein 2)
- Sbno2 (strawberry notch 2)
- Itgb3 (integrin beta 3)
- Tnfsf11 (tumor necrosis factor (ligand) superfamily, member 11)
- Mir185 (microRNA 185)
- Cd47 (CD47 antigen (Rh-related antigen, integrin-associated signal transducer))
- Snx10 (sorting nexin 10)
- Spp1 (secreted phosphoprotein 1)
- Lrrk1 (leucine-rich repeat kinase 1)
- Bglap (bone gamma carboxyglutamate protein)
- Cav1 (caveolin 1, caveolae protein)
- Clcn7 (chloride channel, voltage-sensitive 7)
- Nos1 (nitric oxide synthase 1, neuronal)
- Ccr2 (C-C motif chemokine receptor 2)
- Pgr (progesterone receptor)
- Hivep3 (human immunodeficiency virus type I enhancer binding protein 3)

Gene set: Increased Trabecular Bone Thickness MP:0009347
